Gene list: TRHR
Species: Homo sapiens
Database: Harmonizome dataset Pathway Commons Protein-Protein Interactions
Description: thyrotropin-releasing hormone receptor. This gene encodes a G protein-coupled receptor for thyrotropin-releasing hormone (TRH). Upon binding to TRH, this receptor activates the inositol phospholipid-calcium-protein kinase C transduction pathway. Mutations in this gene have been associated with generalized thyrotropin-releasing hormone resistance. [provided by RefSeq, Sep 2011] (NCBI Entrez Gene Database, 7201)
Link: http://www.ncbi.nlm.nih.gov/gene/7201
Set type: interacting protein
Association: protein-protein associations from low-throughput or high-throughput protein-protein interaction data
Measurement: association by data aggregation

Genes (2):
- ARRB1 (arrestin beta 1)
- TRH (thyrotropin releasing hormone)
